# dense core granule cytoskeletal transport

Organism: Rattus norvegicus
Source: Gene Ontology annotations
Aspect: biological process
Evidence codes: IEA electronic annotation; IMP mutant phenotype; ISO sequence orthology

The directed movement of dense core granules along cytoskeletal fibers, such as microtubules or actin filaments.

Genes annotated directly (4):
- Kif1a (kinesin family member 1A): involved in, IMP PMID:29166604; IMP PMID:30021165
- Ppfia2 (PPFI scaffold protein A2): involved in, IEA; ISO
- Syt4 (synaptotagmin 4): involved in, IMP PMID:29166604; IEA; ISO
- Tanc2 (tetratricopeptide repeat, ankyrin repeat and coiled-coil containing 2): involved in, IMP PMID:30021165

Further genes annotated to more specific terms (5):
Kif5a Sybu Kif1c Kif1b Kif5b

Identifier: GO:0099519
Synonyms: dense core vesicle cytoskeletal trafficking
Parent terms: is a vesicle cytoskeletal trafficking; is a dense core granule transport
Child terms with annotated genes: anterograde neuronal dense core vesicle transport (4); retrograde neuronal dense core vesicle transport (5)
